Organism: Xenopus tropicalis
Source: Gene Ontology annotations
Aspect: biological process
Evidence codes: IBA biological aspect of ancestor; IEA electronic annotation; IMP mutant phenotype

Genes annotated directly (1):
- tcf3 (transcription factor 3): acts upstream of or within, IMP PMID:21828274

Genes annotated directly: acts upstream of or within, IEA (15):
bmpr1a, bmpr2, amhr2, acvr1b, tgfbr2l, runx2, acvr2a, tgfbr1, gdf5, acvr2b, acvr1, acvr1c, tgfbr2, acvrl1, bmpr1b

Genes annotated directly: involved in, IBA (22):
- admp (anti-dorsalizing morphogenic protein)
- admp2 (antidorsalizing morphogenetic protein 2)
- akap11 (A-kinase anchoring protein 11)
- bmp3 (bone morphogenetic protein 3)
- ecsit (ECSIT signalling integrator)
- gdf10 (growth differentiation factor 10)
- gdf15 (growth differentiation factor 15)
- gdf9 (growth differentiation factor 9)
- inha (inhibin subunit alpha)
- inhba (inhibin subunit beta A)
- inhbb (inhibin subunit beta B)
- inhbc.2 (inhibin, beta C, gene 2)
- LOC116409495
- nid1 (nidogen 1)
- nodal (nodal growth differentiation factor)
- nodal2 (nodal homolog 2)
- nodal3 (nodal homolog 3, gene 1)
- nodal3.2 (nodal homolog 3, gene 2)
- nodal3.4 (nodal homolog 3, gene 4)
- nodal5 (nodal homolog 5)
- nodal5.2 (nodal homolog 5, gene 2)
- nodal6 (nodal homolog 6)

Further genes annotated to more specific terms (50):
- bambi (BMP and activin membrane-bound inhibitor)
- bmp10 (bone morphogenetic protein 10)
- bmp2 (bone morphogenetic protein 2)
- bmp4 (bone morphogenetic protein 4)
- bmp5 (bone morphogenetic protein 5)
- bmp6 (bone morphogenetic protein 6)
- bmp7 (bone morphogenetic protein 7, gene 1)
- bmp7.2 (bone morphogenetic protein 7, gene 2)
- bmp8 (bone morphogenetic protein 8 (osteogenic protein 2))
- foxf1 (forkhead box F1)
- foxh1 (forkhead box H1)
- gcnt2.2 (glucosaminyl (N-acetyl) transferase 2 (I blood group), gene 2)
- gdf1 (growth differentiation factor 1)
- gdf11 (growth differentiation factor 11, gene 1)
- gdf2 (growth differentiation factor 2)
- gdf6 (growth differentiation factor 6)
- gdf7 (growth differentiation factor 7)
- hjv (hemojuvelin BMP co-receptor)
- itgb5 (integrin subunit beta 5)
- lefty1 (left-right determination factor 1)
- LOC100485348 (boophilin-G2)
- LOC100491539 (glucosaminyl (N-acetyl) transferase 2 (I blood group))
- LOC101730723 (forkhead activin signal transducer 3-like)
- ltbp1 (latent transforming growth factor beta binding protein 1)
- ltbp3 (latent transforming growth factor beta binding protein 3)
- mstn (myostatin, gene 1)
- mstn.2 (myostatin, gene 2)
- nlk.2 (nemo-like kinase, gene 2)
- rgma (repulsive guidance molecule BMP co-receptor a)
- rgmb (repulsive guidance molecule BMP co-receptor b)
- rspo2 (R-spondin 2)
- smad1 (SMAD family member 1)
- smad10 (SMAD family member 10)
- smad2 (SMAD family member 2)
- smad3 (SMAD family member 3)
- smad4 (SMAD family member 4)
- smad6 (SMAD family member 6)
- smad6.2 (SMAD family member 6, gene 2)
- smad7 (SMAD family member 7)
- smad9 (SMAD family member 9)
- tgfb1 (transforming growth factor beta 1)
- tgfb2 (transforming growth factor beta 2)
- tgfbr3 (transforming growth factor beta receptor III)
- tmem100 (transmembrane protein 100)
- usp15 (ubiquitin specific peptidase 15)
- vegfd (vascular endothelial growth factor D)
- ventx1.2 (VENT homeobox 1, gene 2)
- wfikkn1 (WAP, follistatin/kazal, immunoglobulin, kunitz and netrin domain containing 1)
- wfikkn2 (WAP, follistatin/kazal, immunoglobulin, kunitz and netrin domain containing 2)
- zyx (zyxin)

GO term: cell surface receptor protein serine/threonine kinase signaling pathway
The series of molecular signals initiated by an extracellular ligand binding to a receptor on the surface of the target cell where the receptor possesses serine/threonine kinase activity, and ending with the regulation of a downstream cellular process, e.g. transcription.
Identifier: GO:0007178
Synonyms: transmembrane receptor protein serine/threonine kinase signalling pathway
Parent terms: is a enzyme-linked receptor protein signaling pathway
Child terms with annotated genes: SMAD protein signal transduction (9); transforming growth factor beta receptor superfamily signaling pathway (62)
